Organism: Homo sapiens
Source: miEAA, miRPathDB GO Biological process mature

microRNAs (5):
hsa-miR-221-3p, hsa-miR-3617-5p, hsa-miR-641, hsa-miR-326, hsa-miR-203a-3p

microRNA set: multi-organism intracellular transport
